# CDA

Organism: Homo sapiens
Source: Harmonizome dataset Pathway Commons Protein-Protein Interactions
Set type: interacting protein
Association: protein-protein associations from low-throughput or high-throughput protein-protein interaction data
Measurement: association by data aggregation

cytidine deaminase. This gene encodes an enzyme involved in pyrimidine salvaging. The encoded protein forms a homotetramer that catalyzes the irreversible hydrolytic deamination of cytidine and deoxycytidine to uridine and deoxyuridine, respectively. It is one of several deaminases responsible for maintaining the cellular pyrimidine pool. Mutations in this gene are associated with decreased sensitivity to the cytosine nucleoside analogue cytosine arabinoside used in the treatment of certain childhood leukemias. [provided by RefSeq, Jul 2008] (NCBI Entrez Gene Database, 978)

Genes (14):
- ADK (adenosine kinase)
- CAMK2D (calcium/calmodulin dependent protein kinase II delta)
- CLTC (clathrin heavy chain)
- HNF4A (hepatocyte nuclear factor 4 alpha)
- KPNA2 (karyopherin subunit alpha 2)
- NQO2 (N-ribosyldihydronicotinamide:quinone dehydrogenase 2)
- NUDT1 (nudix hydrolase 1)
- QDPR (quinoid dihydropteridine reductase)
- RC3H1 (ring finger and CCCH-type domains 1)
- RPS18 (ribosomal protein S18)
- RPS3A (ribosomal protein S3A)
- SERBP1 (SERPINE1 mRNA binding protein 1)
- UBC (ubiquitin C)
- ZNF598 (zinc finger protein 598, E3 ubiquitin ligase)

Link: http://www.ncbi.nlm.nih.gov/gene/978
